Disease: Bardet-Biedl syndrome 2
Species: Homo sapiens
Database: Rat Genome Database disease ontology annotations
Description: A Bardet-Biedl syndrome that has material basis in homozygous or compound heterozygous mutations in the BBS2 gene on chromosome 16q13.
Identifier: DOID:0110124
Synonyms: BARDET-BIEDL SYNDROME TYPE 2; BBS2; BBS2-RELATED CILIOPATHY
Parent terms: is a Bardet-Biedl syndrome
Child terms with annotated genes: Bardet-Biedl Syndrome 2/6, Digenic (2); Bardet-Biedl Syndrome 1/2, Digenic (1)
Evidence codes: EXP inferred from experiment; IAGP association of genotype and phenotype; ISS sequence or structural similarity

Genes annotated directly (2):
- BBS2 (Bardet-Biedl syndrome 2): EXP from CTD; IAGP from ClinVar; IAGP from OMIM; 25 more
- F8 (coagulation factor VIII): IAGP from ClinVar

Further genes annotated to more specific terms (1):
- MKKS (MKKS centrosomal shuttling protein)
